Organism: Candida albicans SC5314
Source: Gene Ontology annotations
Aspect: cellular component
Evidence codes: IBA biological aspect of ancestor; IDA direct assay

Genes annotated directly (5):
- BCY1 (cAMP-dependent protein kinase regulatory subunit): located in, IDA PMID:39998251
- DHH1 (DExD/H-box ATP-dependent RNA helicase): located in, IDA PMID:40096135 | is active in, IBA
- EDC3 (Edc3p): located in, IDA PMID:40096135 | is active in, IBA
- TPK1 (cAMP-dependent protein kinase catalytic subunit TPK1): located in, IDA PMID:39998251
- TPK2 (cAMP-dependent protein kinase catalytic subunit): located in, IDA PMID:39998251

Genes annotated directly: is active in, IBA (23):
- CAALFM_C100330CA (CCR4-NOT core subunit)
- CAALFM_C102850WA (uncharacterized protein)
- CAALFM_C105420WA (uncharacterized protein)
- CAALFM_C106600WA (uncharacterized protein)
- CAALFM_C109070WA (poly(A)-specific ribonuclease)
- CAALFM_C401730CA (putative tubulin tyrosine ligase)
- CAALFM_C404870CA (uncharacterized protein)
- CAALFM_C701190WA (5'-(N(7)-methyl 5'-triphosphoguanosine)-(mRNA) diphosphatase)
- CAALFM_C703840WA (CCR4-NOT core subunit)
- CAALFM_CR08930CA (uncharacterized protein)
- CDC39 (CCR4-NOT core subunit)
- DCP2 (decapping enzyme complex catalytic subunit)
- LSM4
- LSM6 (U4/U6-U5 snRNP complex subunit)
- MSU1 (Msu1p)
- NOT3 (CCR4-NOT core subunit)
- NOT5 (CCR4-NOT core subunit)
- PAN3 (Pan3p)
- POP2 (CCR4-NOT core DEDD family RNase subunit)
- RPB7 (DNA-directed RNA polymerase II subunit)
- SMX4 (U4/U6-U5 snRNP complex subunit)
- SNP3 (Sm-like protein)
- SSD1 (mRNA-binding translational repressor)

GO term: P-body
A focus in the cytoplasm where mRNAs may become inactivated by decapping or some other mechanism. Protein and RNA localized to these foci are involved in mRNA degradation, nonsense-mediated mRNA decay (NMD), translational repression, and RNA-mediated gene silencing.
Identifier: GO:0000932
Synonyms: cytoplasmic mRNA processing body; P body
Parent terms: is a cytoplasmic ribonucleoprotein granule
